Organism: Homo sapiens
Source: miEAA, miRPathDB GO Molecular function mature

microRNAs (2):
- hsa-miR-155-5p
- hsa-miR-455-5p

microRNA set: propionyl-CoA carboxylase activity
